TG(20:1(11Z)/20:1(11Z)/18:3(6Z,9Z,12Z))
Homo sapiens, Harmonizome dataset HMDB Metabolites of Enzymes

Link: http://www.hmdb.ca/metabolites/HMDB50514
Set type: metabolite
Association: protein-metabolite associations by manual literature curation
Measurement: association by literature curation

Genes (34):
- LIPC (lipase C, hepatic type)
- DGAT1 (diacylglycerol O-acyltransferase 1)
- APOB (apolipoprotein B)
- CPT2 (carnitine palmitoyltransferase 2)
- APOA4 (apolipoprotein A4)
- MGLL (monoglyceride lipase)
- PLB1 (phospholipase B1)
- MOGAT1 (monoacylglycerol O-acyltransferase 1)
- PNLIP (pancreatic lipase)
- CEL (carboxyl ester lipase)
- APOA5 (apolipoprotein A5)
- DGAT2 (diacylglycerol O-acyltransferase 2)
- CD36 (CD36 molecule (CD36 blood group))
- CETP (cholesteryl ester transfer protein)
- MTTP (microsomal triglyceride transfer protein)
- CES1 (carboxylesterase 1)
- CPT1B (carnitine palmitoyltransferase 1B)
- PNPLA3 (patatin like domain 3, 1-acylglycerol-3-phosphate O-acyltransferase)
- PNPLA4 (patatin like domain 4, phospholipase and triacylglycerol lipase)
- LIPG (lipase G, endothelial type)
- CPT1A (carnitine palmitoyltransferase 1A)
- PNLIPRP1 (pancreatic lipase related protein 1)
- LIPE (lipase E, hormone sensitive type)
- MOGAT2 (monoacylglycerol O-acyltransferase 2)
- PNLIPRP2 (pancreatic lipase related protein 2 (gene/pseudogene))
- P4HB (prolyl 4-hydroxylase subunit beta)
- APOC3 (apolipoprotein C3)
- LIPF (lipase F, gastric type)
- LIPA (lipase A, lysosomal acid type)
- SLC27A1 (solute carrier family 27 member 1)
- APOE (apolipoprotein E)
- APOA1 (apolipoprotein A1)
- MOGAT3 (monoacylglycerol O-acyltransferase 3)
- LPL (lipoprotein lipase)
